GO term: RNA polymerase III complex
Species: Gallus gallus
Database: Gene Ontology annotations
Description: RNA polymerase III, one of three nuclear DNA-directed RNA polymerases found in all eukaryotes, is a multisubunit complex; typically it produces 5S rRNA, tRNAs and some of the small nuclear RNAs. Two large subunits comprise the most conserved portion including the catalytic site and share similarity with other eukaryotic and bacterial multisubunit RNA polymerases. The remainder of the complex is composed of smaller subunits (generally ten or more), some of which are also found in RNA polymerase I and others of which are also found in RNA polymerases I and II. Although the core is competent to mediate ribonucleic acid synthesis, it requires additional factors to select the appropriate template.
Identifier: GO:0005666
Synonyms: DNA-directed RNA polymerase III complex
Parent terms: is a DNA-directed RNA polymerase complex; is a nuclear protein-containing complex
Aspect: cellular component
Evidence codes: IBA biological aspect of ancestor; IEA electronic annotation

Genes annotated directly (4):
- CRCP (CGRP receptor component): part of, IEA
- POLR3C (RNA polymerase III subunit C): part of, IEA
- POLR3F (RNA polymerase III subunit F): part of, IEA; IBA
- POLR3G (RNA polymerase III subunit G): part of, IBA

Genes annotated directly: part of, IBA; IEA (9):
POLR1C POLR1D POLR2E POLR2F POLR2L POLR3A POLR3B POLR3E POLR3K
